Gene list: artery disease
Species: Homo sapiens
Database: Harmonizome dataset DISEASES Experimental Gene-Disease Association Evidence Scores
Description: A vascular disease that is located_in an artery. (Human Disease Ontology, DOID_0050828)
Set type: disease
Association: gene-disease associations by integrating evidence from experimental studies
Measurement: genetic association by data aggregation from genome-wide association and other genetic association studies

Genes (185):
FGG FGA SELP APOC1 MTHFR ABO KCNV2 FGB PHACTR1 PLRG1 MMP3 CELSR2 RPL6 PLA2G7 ICAM1 ZFPM2 PDGFD SYK PLG RNF213 LPA CSK PSRC1 FGF5 SLC22A3
CARINH DCHS2 ARHGAP42 ATP2B1 MS4A4E IL6R LDLR TWIST1 RAB37 CD300LF NT5C2 HFE CBS PCCB SH2B3 VMP1 LOC340340 CPS1 COL4A2 NLRP3 SCARB1 H1-6 ADM CETP ZPR1
EBF1 LPAL2 COL4A1 BAG6 HDAC9 C12orf42 UMOD FIGN ADAMTS7 MRPS6 APOB SLC39A8 CYP17A1 GOSR2 SLC24A3 CPLX3 GUCY1A1 RAPH1 ABI2 BARHL2 MIA3 AP3B2 SLC22A4 MOV10 CABCOCO1
NINJ2 ALDH2 ADRB1 PLEKHA7 SMARCA4 NOX5 WDFY4 ULK4 CCN3 SLC4A7 PLCE1 PCSK2 CXCL12 POC1B SHLD1 LPAR3 CDK14 ENPEP PLCD3 WDR12 RPL21P44 CAPZA1 CACNB2 GCKR DNAH5
RNF157 NUMB UTP20 ATXN2 ZFHX3 NPR3 PPARGC1A LRRC7 MAP4 LDLRAD4 FES SUPT3H ASB3 FSTL4 TRAFD1 HECTD4 MECOM BRAP ZNF652 STK39 CASZ1 PARP14 ZNF831 MTARC1 APBB1IP
TMEM212 RCSD1 ITGA9 NAA25 PRKCH SPSB4 IMPA2 AKAP19 MYO16 FBN1 FUT4 CLEC14A RGS1 RGMA PRRX1 RP1 RBBP8 SYNRG PPP4R2 TENM1 JAKMIP1 GPR83 GALNT17 FRY SLC9A9
ALDH1A2 DLG2 LZTS1 MSRA SETBP1 KDM4A MYO1D ADH1B PPP3CA PRR23E IQSEC3 MEOX2 PCGF5 EYA4 TMC7 ADCY8 BMPR1B IDI2 IGFBPL1 DNAJC21 PUM3 CRYBG1 RPL14P1 SOX17 DAB2IP
CNNM2 STARD13 EDNRA BOLL SF3B1 ANKRD44 PLCL1 LTA BET1L GPR137B
